Organism: Canis lupus familiaris
Source: Gene Ontology annotations
Aspect: molecular function
Evidence codes: IBA biological aspect of ancestor; IEA electronic annotation

Genes annotated directly (2):
- MUTYH (mutY DNA glycosylase): enables, IBA; IEA
- OGG1 (8-oxoguanine DNA glycosylase): enables, IEA; IBA

GO term: 8-oxo-7,8-dihydroguanine DNA N-glycosylase activity
Catalysis of the removal of 8-oxo-7,8-dihydroguanine bases by cleaving the N-C1' glycosidic bond between the oxidized purine and the deoxyribose sugar.
Identifier: GO:0034039
Synonyms: 8-oxoG DNA N-glycosylase activity
Parent terms: is a oxidized purine nucleobase lesion DNA N-glycosylase activity
